Structure: PHDR
Species: Caenorhabditis elegans
Database: Alliance of Genome Resources curated wild-type expression
Description: The right PHD neuron of the pair of bilateral PHD neurons in a male C. elegans animal.
Identifier: WBbt:0008632
Synonyms: Phasmid D neuron right
Parent terms: is a PHD

Genes expressed here (1):
- unc-17 (Vesicular acetylcholine transporter unc-17): (Nematoda Life Stage, in situ reporter) PMID:33378642
